Organism: Homo sapiens
Source: ChEA3 tissue library, circulatory
Content: genes co-expressed with the factor in samples of this tissue

Co-expressed genes (300):
EIF6, PSMD8, HSD17B10, MYG1, COX8A, GSS, ERI3, MRPS24, TMEM147, CHCHD2, TBCB, ITPA, NDUFB11, AURKAIP1, EIF3I, SURF1, HRAS, POLD2, RPL8, MDH2, METTL1, NDUFS3, NME1, COPRS, POLR2G,
AHCY, HDAC3, APRT, MRPL40, NTMT1, SLC35H1, EXOSC5, S100A13, DDT, ATG101, MANBAL, LAGE3, TIMM17B, PEMT, PLP2, MECR, BRMS1, ENTR1, MRPS15, CTNNBL1, ADRM1, EOLA2, PSMA7, TSR2, COMMD9,
PRDX5, PAXX, DGCR6L, NUDT1, PFN1, DEF8, TRAPPC2L, AAMP, RPS19BP1, SDHB, FAM174C, LCMT1, RAB34, MRPS34, S100A6, ECHS1, ZNF593, ADISSP, HSPBP1, MRPL28, PHB1, BCL7B, POLR2C, PDCD6, PPP1CA,
ZNF511, AIFM1, BBLN, CCNQ, UQCRC1, TSFM, MRPS12, PAM16, CHMP1A, UQCRH, DLL3, VPS25, C8orf33, PEBP1, PYCR3, TMEM222, MLF2, DNTTIP1, PTGES2, PARK7, ARF5, RALY, PMPCA, MRPL21, TMEM191B,
MIF, PSMC3, RBFA, MRPL12, MBLAC1, ALKBH2, TXNL4A, ECI1, PPIH, STK32C, COX4I1, IMP4, CYBA, PRMT5, MRPL37, MRTO4, NENF, TSEN34, PDRG1, EIF3K, LAS1L, PPFIA3, NSUN5, UBE2S, CCNE1,
PUF60, EMC9, GPKOW, ENO1, STRA13, CYC1, LRRC42, SLC25A39, WDR46, THAP4, BCL2L12, RAB5IF, SMYD5, TUBA1C, AAR2, NELFCD, TLCD1, CCDC74A, PSMB4, ZFAND2B, NSFL1C, DDX19B, MAD2L2, SNU13, ATP5MC3,
NCAPH2, NDUFV1, ACD, MRM2, SNRPB, PQBP1, UCK1, HMBS, CDK5, DCXR, EEF1D, BOP1, RTF2, EMC8, CD320, PDF, TOMM34, NDUFB9, FAM156B, RRP9, ATAD3A, TMEM191A, POLR2J, MRPS18B, SLC2A4RG,
OTUB1, IDH3B, SF3B5, LSM4, WRAP53, CNPPD1, C11orf98, FTSJ1, CAPNS1, PIN1, ASB13, SYNGR3, MT1E, PRPF31, TOMM40, CIAO2B, MRPL41, TUBG1, SAC3D1, GFUS, AC012358.4, SLC25A1, MT1JP, ASL, GPX4,
SDHAF1, RASSF7, DDX27, LAMTOR4, TMUB1, WDR54, FBXL16, ZMYND19, TPI1, ACOT7, CCDC74B, EXOC3, UXT, MRPS2, NFS1, DYNLRB1, C19orf48P, CCDC22, CLPTM1L, PUSL1, DCTN3, NABP2, RUVBL2, COQ3, TRAIP,
CCNO, SNF8, NOL12, FAHD2CP, SPDYE17, BACC1, RNF126, TUBB4B, FAHD2B, POLR2E, STK11IP, SSNA1, RNF220, NOC2L, PRDX1, ROPN1L, PPME1, HMSD, FOXRED1, PSMA5, NHP2, EBNA1BP2, DRC10, IDH3G, GLTPD2,
UBAC1, MVD, ATP6V0D1, COPS3, CCDC184, NELFE, TMEM160, BCL7C, GCAT, WDR45, OTX1, PRR13, MRGBP, KRT18, HMCES, COA4, MRPL11, RAE1, RHOD, ROMO1, WASH7P, MCRS1, CHLSN, PMVK, CNIH2,
IFT52, MEA1, HARS1, MTCH2, SNRPC, ECE2, SLC52A2, UBE2C, SPEF1, HINT2, TIGD3, DKKL1, ZDHHC12, PDXP, AC007325.4, UBL4A, YDJC, MT2A, MRPL49, SLC61A1, RPS6KA4, SNX8, DPH2, ITPKA, LSR

Transcription factor: NME2 (NME/NM23 nucleoside diphosphate kinase 2)
